Organism: Homo sapiens
Source: Harmonizome dataset GAD Gene-Disease Associations
Set type: disease
Association: gene-disease associations curated from genetic association studies
Measurement: genetic association by data aggregation from genome-wide association and other genetic association studies

Genes (7):
- CD14 (CD14 molecule)
- NOD2 (nucleotide binding oligomerization domain containing 2)
- IL23R (interleukin 23 receptor)
- TLR9 (toll like receptor 9)
- BPI (bactericidal permeability increasing protein)
- ATG16L1 (autophagy related 16 like 1)
- MYO9B (myosin IXB)

Gene set: colitis, ulcerative; crohn disease; inflammatory bowel diseases
disease cluster belonging to disease group immune (Genetic Association Database)
